Organism: Bos taurus
Source: Gene Ontology annotations
Aspect: biological process
Evidence codes: IEA electronic annotation

Genes annotated directly (2):
- IL1RAP (interleukin 1 receptor accessory protein): involved in, IEA
- PTPRD (protein tyrosine phosphatase receptor type D): involved in, IEA

Further genes annotated to more specific terms (4):
CBLN1, EFNB3, TENM2, DAG1

GO term: trans-synaptic signaling by trans-synaptic complex
Cell-cell signaling between presynapse and postsynapse mediated by a trans-synaptic protein complex.
Identifier: GO:0099545
Parent terms: is a trans-synaptic signaling
Child terms with annotated genes: retrograde trans-synaptic signaling by trans-synaptic protein complex (2); trans-synaptic signaling by trans-synaptic complex, modulating synaptic transmission (2)
